Gene list: PMC7844980-12883 2021 Article 2050.nxml--ACVR1 ACVR1
Species: Homo sapiens
Database: Enrichr library Rummagene kinases
Study: PMC7844980
Set type: gene sets mined from supplementary tables of open-access papers
Resource: https://rummagene.com/

Genes (28):
ANO5, CACNA1S, CHRNA1, COL12A1, COQ6, DES, DPAGT1, ETFA, FKTN, GNE, HNRNPA2B1, KBTBD13, KIF21A, LDB3, MEGF10, MUSK, MYH8, PDSS1, PIEZO2, POLG2, PUS1, SCN5A, SLC16A2, SNAP25, SYT2,
TNPO3, TTR, ZBTB42
